# hereditary spastic paraplegia 18B

Organism: Xenopus tropicalis
Source: Alliance of Genome Resources disease annotations
Evidence codes: IEA electronic annotation

A hereditary spastic paraplegia 18 that has material basis in homozygous mutation in the ERLIN2 gene on chromosome 8p11.

Associated genes (1):
- erlin2 (ER lipid raft associated 2): implicated via orthology, IEA based on ERLIN2 (Hsa)

Identifier: DOID:0070641
Synonyms: autosomal recessive spastic paraplegia 18; autosomal recessive spastic paraplegia 18B; autosomal recessive spastic paraplegia type 18; IDMDC; intellectual disability, motor dysfunction, and joint contractures; spastic paraplegia 18B
Parent terms: is a autosomal recessive disease; is a hereditary spastic paraplegia 18
